Organism: Rattus norvegicus
Source: Gene Ontology annotations
Aspect: biological process
Evidence codes: IEA electronic annotation; ISO sequence orthology; ISS sequence or structural similarity

Genes annotated directly (3):
- Lrrk2 (leucine-rich repeat kinase 2): involved in, IEA; ISO
- Mta1 (metastasis associated 1): involved in, ISS; ISO
- Rbx1 (ring-box 1): involved in, ISO

GO term: positive regulation of protein autoubiquitination
Any process that activates or increases the frequency, rate or extent of protein autoubiquitination.
Identifier: GO:1902499
Synonyms: positive regulation of protein auto-ubiquitination; positive regulation of protein auto-ubiquitinylation; positive regulation of protein autoubiquitinylation; positive regulation of protein self-ubiquitination; positive regulation of protein self-ubiquitinylation; up regulation of protein auto-ubiquitination
Parent terms: is a positive regulation of protein ubiquitination; is a regulation of protein autoubiquitination
Regulates: positively regulates protein autoubiquitination
